Organism: Mus musculus
Source: miEAA, miRTarBase mature

microRNAs (7):
- mmu-miR-24-1-5p
- mmu-miR-24-2-5p
- mmu-miR-466f-3p
- mmu-miR-466i-3p
- mmu-miR-466q
- mmu-miR-467f
- mmu-miR-669c-3p

microRNA set: Atf3
